Organism: Homo sapiens
Source: miEAA, miRTarBase mature

microRNAs (1):
hsa-miR-335-5p

microRNA set: PCDHGC4
